Phenotype: resistance to lithium chloride and sodium dodecyl sulfate (part 4 of 4)
Species: Schizosaccharomyces pombe
Database: PomBase single-locus phenotype annotations
Description: An increased chemical resistance phenotype observed in the vegetative growth phase of the life cycle in which cells grow in the presence of higher concentrations of lithium chloride and sodium dodecyl sulfate than normal.
Identifier: FYPO:0009085
Synonyms: resistance to lithium chloride and SDS; resistance to lithium chloride and SDS during vegetative growth; resistance to lithium chloride and SDS in combination; resistance to lithium chloride and sodium dodecyl sulfate during vegetative growth; resistance to lithium chloride and sodium dodecyl sulfate in combination; resistant to lithium chloride and SDS
Parent terms: is a increased resistance to chemical during vegetative growth

Genes whose perturbation gives this phenotype, continued:
- isp7: isp7delta (deletion, cell growth assay) PMID:37787768
- mde3 (serine/threonine protein kinase Mde3): mde3delta (deletion, cell growth assay) PMID:37787768
- rei1: rei1delta (deletion, cell growth assay) PMID:37787768
- lys12: lys12delta (deletion, cell growth assay) PMID:37787768
- pht1: pht1delta (deletion, cell growth assay) PMID:37787768
- uba42: uba42delta (deletion, cell growth assay) PMID:37787768
- elc1: elc1delta (deletion, cell growth assay) PMID:37787768
- mgr2: mgr2delta (deletion, cell growth assay) PMID:37787768
- pcc1: pcc1delta (deletion, cell growth assay) PMID:37787768
- rsv1 (DNA-binding transcription repressor Rsv1): rsv1delta (deletion, cell growth assay) PMID:37787768
- emi5: sdh5delta (deletion, cell growth assay) PMID:37787768
- SPOM_SPBC1683.02: dea3delta (deletion, cell growth assay) PMID:37787768
- trm734: trm734delta (deletion, cell growth assay) PMID:37787768
- saf4: saf4delta (deletion, cell growth assay) PMID:37787768
- ubp14: ubp14delta (deletion, cell growth assay) PMID:37787768
- SPOM_SPAC869.01: SPAC869.01delta (deletion, cell growth assay) PMID:37787768
- tup11 (transcriptional corepressor Tup11): tup11delta (deletion, cell growth assay) PMID:37787768
- hul5: hul5delta (deletion, cell growth assay) PMID:37787768
- grn1: grn1delta (deletion, cell growth assay) PMID:37787768
- SPOM_SPAC29A4.02C: SPAC29A4.02cdelta (deletion, cell growth assay) PMID:37787768
- dad2: dad2delta (deletion, cell growth assay) PMID:37787768
- ahk1: ahk1delta (deletion, cell growth assay) PMID:37787768
- dus4: dus4delta (deletion, cell growth assay) PMID:37787768
- tht1: tht1delta (deletion, cell growth assay) PMID:37787768
- aut12: mon1delta (deletion, cell growth assay) PMID:37787768
- SPOM_SPAC31G5.21 (FAM32A family protein): SPAC31G5.21delta (deletion, cell growth assay) PMID:37787768
- nxt3: nxt3delta (deletion, cell growth assay) PMID:37787768
- mtd1 (methylenetetrahydrofolate reductase): mtd1delta (deletion, cell growth assay) PMID:37787768
- spf31: spf31delta (deletion, cell growth assay) PMID:37787768
- dph7: dph7delta (deletion, cell growth assay) PMID:37787768
- ucp6 (UBA domain protein Ucp6): ucp6delta (deletion, cell growth assay) PMID:37787768
- hip1: hip1delta (deletion, cell growth assay) PMID:37787768
- SPOM_SPBC4B4.12C (uncharacterized protein): SPBC4B4.12cdelta (deletion, cell growth assay) PMID:37787768
- rps1602 (40S ribosomal protein uS9): rps1602delta (deletion, cell growth assay) PMID:37787768
- tea5: tea5delta (deletion, cell growth assay) PMID:37787768
- fim1: fim1delta (deletion, cell growth assay) PMID:37787768
- fft2: fft2delta (deletion, cell growth assay) PMID:37787768
- mtl16: mtl16delta (deletion, cell growth assay) PMID:37787768
- new25 (protein new25): new25delta (deletion, cell growth assay) PMID:37787768
- ely5: ely5delta (deletion, cell growth assay) PMID:37787768
- trm10: trm10delta (deletion, cell growth assay) PMID:37787768
- rps1401: rps1401delta (deletion, cell growth assay) PMID:37787768
- mug72: mug72delta (deletion, cell growth assay) PMID:37787768
- mug96: mug96delta (deletion, cell growth assay) PMID:37787768
- pcf3 (CAF assembly factor complex subunit B Pcf3): pcf3delta (deletion, cell growth assay) PMID:37787768
- mak1: mak1delta (deletion, cell growth assay) PMID:37787768
- mid2: mid2delta (deletion, cell growth assay) PMID:37787768
- rpl3602 (60S ribosomal protein L36): rpl3602delta (deletion, cell growth assay) PMID:37787768
- coa4: coa4delta (deletion, cell growth assay) PMID:37787768
- dbp3: dbp3delta (deletion, cell growth assay) PMID:37787768
- pth3: pth3delta (deletion, cell growth assay) PMID:37787768
- mtq2: mtq2delta (deletion, cell growth assay) PMID:37787768
- crr1: crr1delta (deletion, cell growth assay) PMID:37787768
- coq5: coq5delta (deletion, cell growth assay) PMID:37787768
- tom7: tom7delta (deletion, cell growth assay) PMID:37787768
- lsm1: lsm1delta (deletion, cell growth assay) PMID:37787768
- cox20: cox20delta (deletion, cell growth assay) PMID:37787768
- mbx1: mbx1delta (deletion, cell growth assay) PMID:37787768
- idh2: idh2delta (deletion, cell growth assay) PMID:37787768
- rpp102: rpp102delta (deletion, cell growth assay) PMID:37787768
- dph5: dph5delta (deletion, cell growth assay) PMID:37787768
- mug45 (protein mug45): mug45delta (deletion, cell growth assay) PMID:37787768
- SPOM_SPAPB1A10.08: SPAPB1A10.08delta (deletion, cell growth assay) PMID:37787768
- bub1: bub1delta (deletion, cell growth assay) PMID:37787768
- rsm1: rsm1delta (deletion, cell growth assay) PMID:37787768
- ser1: ser1delta (deletion, cell growth assay) PMID:37787768
- pfd6 (prefoldin subunit 6): pfd6delta (deletion, cell growth assay) PMID:37787768
- nmt1: nmt1delta (deletion, cell growth assay) PMID:37787768
- for3: for3delta (deletion, cell growth assay) PMID:37787768
- rpl3703: rpl3703delta (deletion, cell growth assay) PMID:37787768
- dhm1 (ankyrin repeat-containing protein): dhm1delta (deletion, cell growth assay) PMID:37787768
- pho84: pho84delta (deletion, cell growth assay) PMID:37787768
- SPOM_SPAC1B3.01C: SPAC1B3.01cdelta (deletion, cell growth assay) PMID:37787768
- ecm31: ecm31delta (deletion, cell growth assay) PMID:37787768
- are1: are1delta (deletion, cell growth assay) PMID:37787768
- mcp6: mcp6delta (deletion, cell growth assay) PMID:37787768
- ppk24: ppk24delta (deletion, cell growth assay) PMID:37787768
- spo2: spo2delta (deletion, cell growth assay) PMID:37787768
- amk2: amk2delta (deletion, cell growth assay) PMID:37787768
- alp7: alp7delta (deletion, cell growth assay) PMID:37787768
- SPOM_SPCC63.06: wdr89delta (deletion, cell growth assay) PMID:37787768
- rpl501: rpl501delta (deletion, cell growth assay) PMID:37787768
- ubc12: ubc12delta (deletion, cell growth assay) PMID:37787768
- pnk1 (DNA kinase/phosphatase Pnk1): pnk1delta (deletion, cell growth assay) PMID:37787768
- pcl1: pcl1delta (deletion, cell growth assay) PMID:37787768
- SPOM_SPBC12C2.01C: SPBC12C2.01cdelta (deletion, cell growth assay) PMID:37787768
- sft1: sft1delta (deletion, cell growth assay) PMID:37787768
- uri1: uri1delta (deletion, cell growth assay) PMID:37787768
- pxd1: pxd1delta (deletion, cell growth assay) PMID:37787768
- SPOM_SPBC800.12C: SPBC800.12cdelta (deletion, cell growth assay) PMID:37787768
- rgs1: rgs1delta (deletion, cell growth assay) PMID:37787768
- pof12: pof12delta (deletion, cell growth assay) PMID:37787768
- SPOM_SPAC630.06C: sni445delta (deletion, cell growth assay) PMID:37787768
- pub1: pub1delta (deletion, cell growth assay) PMID:37787768
- rok1 (ATP-dependent RNA helicase Rok1): rok1delta (deletion, cell growth assay) PMID:37787768
- sts5: sts5delta (deletion, cell growth assay) PMID:37787768
- ubx2: ubx2delta (deletion, cell growth assay) PMID:37787768
- SPOM_SPAC186.06: SPAC186.06delta (deletion, cell growth assay) PMID:37787768
- kgd4: kgd4delta (deletion, cell growth assay) PMID:37787768
- SPOM_SPAC1F7.11C: SPAC1F7.11cdelta (deletion, cell growth assay) PMID:37787768
- syt22: syt22delta (deletion, cell growth assay) PMID:37787768
- rpp203: rpp203delta (deletion, cell growth assay) PMID:37787768
- chp1 (heterochromatin (HP1) family chromodomain protein Chp1): chp1delta (deletion, cell growth assay) PMID:37787768
- plb1: plb1delta (deletion, cell growth assay) PMID:37787768
- ski7: ski7delta (deletion, cell growth assay) PMID:37787768
- aim22: aim22delta (deletion, cell growth assay) PMID:37787768
- efr3 (protein efr3): efr3delta (deletion, cell growth assay) PMID:37787768
- exg3: exg3delta (deletion, cell growth assay) PMID:37787768
- png1: png1delta (deletion, cell growth assay) PMID:37787768
- SPOM_SPBC1685.17: SPBC1685.17delta (deletion, cell growth assay) PMID:37787768
- cph1: cph1delta (deletion, cell growth assay) PMID:37787768
- ade4: ade4delta (deletion, cell growth assay) PMID:37787768
- msh6: msh6delta (deletion, cell growth assay) PMID:37787768
- mde1: mde1delta (deletion, cell growth assay) PMID:37787768
- vps17: vps17delta (deletion, cell growth assay) PMID:37787768
- SPOM_SPBC17A3.06: SPBC17A3.06delta (deletion, cell growth assay) PMID:37787768
- pef1: pef1delta (deletion, cell growth assay) PMID:37787768
- elf1: elf1delta (deletion, cell growth assay) PMID:37787768
- SPOM_SPBC887.17: SPBC887.17delta (deletion, cell growth assay) PMID:37787768
- SPOM_SPAC4C5.03: SPAC4C5.03delta (deletion, cell growth assay) PMID:37787768
- hst2: hst2delta (deletion, cell growth assay) PMID:37787768
- SPOM_SPAC17H9.06C: SPAC17H9.06cdelta (deletion, cell growth assay) PMID:37787768
- pub2: pub2delta (deletion, cell growth assay) PMID:37787768
- met6: met6delta (deletion, cell growth assay) PMID:37787768
- pms1: pms1delta (deletion, cell growth assay) PMID:37787768
- rps001: rps001delta (deletion, cell growth assay) PMID:37787768
- vsl1: vsl1delta (deletion, cell growth assay) PMID:37787768
- tfs1: tfs1delta (deletion, cell growth assay) PMID:37787768
- mug62: mug62delta (deletion, cell growth assay) PMID:37787768
- eap1: eap1delta (deletion, cell growth assay) PMID:37787768
- ymr1: ymr1delta (deletion, cell growth assay) PMID:37787768
- omt2: omt2delta (deletion, cell growth assay) PMID:37787768
- brc1: brc1delta (deletion, cell growth assay) PMID:37787768
- pmc3 (mediator complex subunit Med27): pmc3delta (deletion, cell growth assay) PMID:37787768
- mug126: mug126delta (deletion, cell growth assay) PMID:37787768
- kti12 (elongator complex-associated protein Kti2): kti12delta (deletion, cell growth assay) PMID:37787768
- hmt2: hmt2delta (deletion, cell growth assay) PMID:37787768
- gga21: gga21delta (deletion, cell growth assay) PMID:37787768
- rps401: rps401delta (deletion, cell growth assay) PMID:37787768
- dsd1: dsd1delta (deletion, cell growth assay) PMID:37787768
- tam8: tam8delta (deletion, cell growth assay) PMID:37787768
- nhp6: nhp6delta (deletion, cell growth assay) PMID:37787768
- bdf1: bdf1delta (deletion, cell growth assay) PMID:37787768
- ebp1: ebp1delta (deletion, cell growth assay) PMID:37787768
- etf1: etf1delta (deletion, cell growth assay) PMID:37787768
- cor1: cor1delta (deletion, cell growth assay) PMID:37787768
- puf1: puf1delta (deletion, cell growth assay) PMID:37787768
- dcr2: dcr2delta (deletion, cell growth assay) PMID:37787768
- rps802: rps802delta (deletion, cell growth assay) PMID:37787768
- trm11: trm11delta (deletion, cell growth assay) PMID:37787768
- pus2: pus2delta (deletion, cell growth assay) PMID:37787768
- adi1: adi1delta (deletion, cell growth assay) PMID:37787768
- SPOM_SPBC543.02C: SPBC543.02cdelta (deletion, cell growth assay) PMID:37787768
- SPOM_SPAC8E11.04C: pah1delta (deletion, cell growth assay) PMID:37787768
- thc1: thc1delta (deletion, cell growth assay) PMID:37787768
- zrt1: zrt1delta (deletion, cell growth assay) PMID:37787768
- efm2: efm2delta (deletion, cell growth assay) PMID:37787768
- pcs2: pcs2delta (deletion, cell growth assay) PMID:37787768
- maa1: maa1delta (deletion, cell growth assay) PMID:37787768
- mok14: mok14delta (deletion, cell growth assay) PMID:37787768
- rnf13: rnf13delta (deletion, cell growth assay) PMID:37787768
- SPOM_SPAC1782.02C: SPAC1782.02cdelta (deletion, cell growth assay) PMID:37787768
- cch1: cch1delta (deletion, cell growth assay) PMID:37787768
- dnt1: dnt1delta (deletion, cell growth assay) PMID:37787768
- dph6: dph6delta (deletion, cell growth assay) PMID:37787768
- mug153: mug153delta (deletion, cell growth assay) PMID:37787768
- lys2: lys2delta (deletion, cell growth assay) PMID:37787768
- pof5: pof5delta (deletion, cell growth assay) PMID:37787768
- fil1: fil1delta (deletion, cell growth assay) PMID:37787768
- cys2: cys2delta (deletion, cell growth assay) PMID:37787768
- wwm1: wwm1delta (deletion, cell growth assay) PMID:37787768
- spe1 (ornithine decarboxylase Spe1): spe1delta (deletion, cell growth assay) PMID:37787768
- spo5: spo5delta (deletion, cell growth assay) PMID:37787768
- gms2: gms2delta (deletion, cell growth assay) PMID:37787768
- pit1: pit1delta (deletion, cell growth assay) PMID:37787768
- arf6: arf6delta (deletion, cell growth assay) PMID:37787768
- pho8: pho8delta (deletion, cell growth assay) PMID:37787768
- mbf1: mbf1delta (deletion, cell growth assay) PMID:37787768
- SPOM_SPBC15C4.04C: SPBC15C4.04cdelta (deletion, cell growth assay) PMID:37787768
- rap1: rap1delta (deletion, cell growth assay) PMID:37787768
- liz1: liz1delta (deletion, cell growth assay) PMID:37787768
- sxa2: sxa2delta (deletion, cell growth assay) PMID:37787768
- rhp41: rhp41delta (deletion, cell growth assay) PMID:37787768
- tah18: tah18delta (deletion, cell growth assay) PMID:37787768
- nic1: nic1delta (deletion, cell growth assay) PMID:37787768
- SPOM_SPAC644.13C (Rab GTPase-binding protein): yip4delta (deletion, cell growth assay) PMID:37787768
- myh1 (DNA adenine glycosylase Myh1): myh1delta (deletion, cell growth assay) PMID:37787768
- ptr2: ptr2delta (deletion, cell growth assay) PMID:37787768
- lys1: lys1delta (deletion, cell growth assay) PMID:37787768
- opy1: opy1delta (deletion, cell growth assay) PMID:37787768
- mam4: mam4delta (deletion, cell growth assay) PMID:37787768
- pmr1: pmr1delta (deletion, cell growth assay) PMID:37787768
- SPOM_SPBPB10D8.04C: ssu1delta (deletion, cell growth assay) PMID:37787768
- cki2: cki2delta (deletion, cell growth assay) PMID:37787768
- rad26: rad26delta (deletion, cell growth assay) PMID:37787768
- SPOM_SPBC16H5.08C: SPBC16H5.08cdelta (deletion, cell growth assay) PMID:37787768
- dsk1: dsk1delta (deletion, cell growth assay) PMID:37787768
- ght6: ght6delta (deletion, cell growth assay) PMID:37787768
- rdi1: rdi1delta (deletion, cell growth assay) PMID:37787768
- pvg3: pvg3delta (deletion, cell growth assay) PMID:37787768
- cmt1: cmt1delta (deletion, cell growth assay) PMID:37787768
- gsk3: gsk3delta (deletion, cell growth assay) PMID:37787768
- mug122 (PX/PXA domain protein): mug122delta (deletion, cell growth assay) PMID:37787768
- sbh1: sbh1delta (deletion, cell growth assay) PMID:37787768
- ppk11: ppk11delta (deletion, cell growth assay) PMID:37787768
- rhs1: rhs1delta (deletion, cell growth assay) PMID:37787768
- atb2: atb2delta (deletion, cell growth assay) PMID:37787768
- SPOM_SPBC16G5.07C: sto1delta (deletion, cell growth assay) PMID:37787768
- mfm2: mfm2delta (deletion, cell growth assay) PMID:37787768
- SPOM_SPBC1711.09C: SPBC1711.09cdelta (deletion, cell growth assay) PMID:37787768
- mlg1: mlg1delta (deletion, cell growth assay) PMID:37787768
- rga9: rga9delta (deletion, cell growth assay) PMID:37787768
- ada2: ada2delta (deletion, cell growth assay) PMID:37787768
- swd3 (Set1C complex WD repeat protein Swd3): swd3delta (deletion, cell growth assay) PMID:37787768
- SPOM_SPBC17A3.08: SPBC17A3.08delta (deletion, cell growth assay) PMID:37787768
- SPOM_SPAC4H3.16: SPAC4H3.16delta (deletion, cell growth assay) PMID:37787768
- wtf21: wtf21delta (deletion, cell growth assay) PMID:37787768
- gcs1: gcs1delta (deletion, cell growth assay) PMID:37787768
- SPOM_SPAC11E3.14: SPAC11E3.14delta (deletion, cell growth assay) PMID:37787768
- SPOM_SPAC27E2.01: SPAC27E2.01delta (deletion, cell growth assay) PMID:37787768
- SPOM_SPCC24B10.02C (NAD/NADH kinase): SPCC24B10.02cdelta (deletion, cell growth assay) PMID:37787768
- eti1: eti1delta (deletion, cell growth assay) PMID:37787768
- SPOM_SPCC1919.07: SPCC1919.07delta (deletion, cell growth assay) PMID:37787768
- SPOM_SPAC4H3.04C: SPAC4H3.04cdelta (deletion, cell growth assay) PMID:37787768
- mek1: mek1delta (deletion, cell growth assay) PMID:37787768
- SPOM_SPAC4G9.19: SPAC4G9.19delta (deletion, cell growth assay) PMID:37787768
- car1: car1delta (deletion, cell growth assay) PMID:37787768
- sur2: sur2delta (deletion, cell growth assay) PMID:37787768
- atf21: atf21delta (deletion, cell growth assay) PMID:37787768
- hpt1: hpt1delta (deletion, cell growth assay) PMID:37787768
- snx3: snx3delta (deletion, cell growth assay) PMID:37787768
- SPOM_SPBC2A9.03: SPBC2A9.03delta (deletion, cell growth assay) PMID:37787768
- new20: new20delta (deletion, cell growth assay) PMID:37787768
- pet2: pet2delta (deletion, cell growth assay) PMID:37787768
- SPOM_SPAC10F6.17C: ptc5delta (deletion, cell growth assay) PMID:37787768
- rpl2402 (60S ribosomal protein eL24): rpl2402delta (deletion, cell growth assay) PMID:37787768
- naa20: naa20delta (deletion, cell growth assay) PMID:37787768
- did4: did4delta (deletion, cell growth assay) PMID:37787768
- rsc58: rsc58delta (deletion, cell growth assay) PMID:37787768
- mmp1: mmp1delta (deletion, cell growth assay) PMID:37787768
- rpl1701: rpl1701delta (deletion, cell growth assay) PMID:37787768
- rps2502: rps2502delta (deletion, cell growth assay) PMID:37787768
- rtt109: rtt109delta (deletion, cell growth assay) PMID:37787768
- SPOM_SPBC56F2.05C: SPBC56F2.05cdelta (deletion, cell growth assay) PMID:37787768
- snx12: snx12delta (deletion, cell growth assay) PMID:37787768
- tcg1: tcg1delta (deletion, cell growth assay) PMID:37787768
- ccc2: ccc2delta (deletion, cell growth assay) PMID:37787768
- SPOM_SPAC24B11.07C: SPAC24B11.07cdelta (deletion, cell growth assay) PMID:37787768
- shy1: shy1delta (deletion, cell growth assay) PMID:37787768
- SPOM_SPAC11D3.17: SPAC11D3.17delta (deletion, cell growth assay) PMID:37787768
- trm13: trm13delta (deletion, cell growth assay) PMID:37787768
- rpl4302: rpl4302delta (deletion, cell growth assay) PMID:37787768
- hrr1: hrr1delta (deletion, cell growth assay) PMID:37787768
- tom5: tom5delta (deletion, cell growth assay) PMID:37787768
- SPOM_SPCC594.02C: SPCC594.02cdelta (deletion, cell growth assay) PMID:37787768
- rpl901: rpl901delta (deletion, cell growth assay) PMID:37787768
- hsp104: hsp104delta (deletion, cell growth assay) PMID:37787768
- cdd1 (cytidine deaminase Ccd1): cdd1delta (deletion, cell growth assay) PMID:37787768
- set11: set11delta (deletion, cell growth assay) PMID:37787768
- mkt1: mkt1delta (deletion, cell growth assay) PMID:37787768
- hfl1: hfl1delta (deletion, cell growth assay) PMID:37787768
- SPOM_SPAC25G10.01: SPAC25G10.01delta (deletion, cell growth assay) PMID:37787768
- pfl8: pfl8delta (deletion, cell growth assay) PMID:37787768
- apc14: apc14delta (deletion, cell growth assay) PMID:37787768
- spn2: spn2delta (deletion, cell growth assay) PMID:37787768
- arp5: arp5delta (deletion, cell growth assay) PMID:37787768
- rps1402: rps1402delta (deletion, cell growth assay) PMID:37787768
- gaf1 (DNA-binding transcription factor, nutrient sensing, zf-GATA-type Gaf1): gaf1delta (deletion, cell growth assay) PMID:37787768
- cbc3: cbc3delta (deletion, cell growth assay) PMID:37787768
- SPOM_SPBC11C11.06C: mom14delta (deletion, cell growth assay) PMID:37787768
- psr1: psr1delta (deletion, cell growth assay) PMID:37787768
- hhp2: hhp2delta (deletion, cell growth assay) PMID:37787768
- adl1: adl1delta (deletion, cell growth assay) PMID:37787768
- rmt2: rmt2delta (deletion, cell growth assay) PMID:37787768
- tpp1: tpp1delta (deletion, cell growth assay) PMID:37787768
- sty1: sty1delta (deletion, cell growth assay) PMID:37787768
- SPOM_SPAC56E4.03: SPAC56E4.03delta (deletion, cell growth assay) PMID:37787768
- SPOM_SPBC1773.04 (methylglyoxyl reductase (NADPH-dependent)): SPBC1773.04delta (deletion, cell growth assay) PMID:37787768
- mpf2: mpf2delta (deletion, cell growth assay) PMID:37787768
- dcw1: dcw1delta (deletion, cell growth assay) PMID:37787768
- isn1: isn1delta (deletion, cell growth assay) PMID:37787768
- gid4: gid4delta (deletion, cell growth assay) PMID:37787768
- slt1: slt1delta (deletion, cell growth assay) PMID:37787768
- yip12: yip12delta (deletion, cell growth assay) PMID:37787768
- apc15: apc15delta (deletion, cell growth assay) PMID:37787768
- SPOM_SPBC19C2.10: SPBC19C2.10delta (deletion, cell growth assay) PMID:37787768
- nud3: nud3delta (deletion, cell growth assay) PMID:37787768
- rps3002: rps3002delta (deletion, cell growth assay) PMID:37787768
- pho7: pho7delta (deletion, cell growth assay) PMID:37787768
- hhf2 (histone H4 h4.2): hhf2delta (deletion, cell growth assay) PMID:37787768
- SPOM_SPAC2C4.09: SPAC2C4.09delta (deletion, cell growth assay) PMID:37787768
- mim1: mim1delta (deletion, cell growth assay) PMID:37787768
- pom152: pom152delta (deletion, cell growth assay) PMID:37787768
- mta1: mta1delta (deletion, cell growth assay) PMID:37787768
- SPOM_SPBC36.01C: SPBC36.01cdelta (deletion, cell growth assay) PMID:37787768
- tit1: tit1delta (deletion, cell growth assay) PMID:37787768
- ogm4: ogm4delta (deletion, cell growth assay) PMID:37787768
- dep1: dep1delta (deletion, cell growth assay) PMID:37787768
- SPOM_SPBC1921.04C: SPBC1921.04cdelta (deletion, cell growth assay) PMID:37787768
- ura1: ura1delta (deletion, cell growth assay) PMID:37787768
- sdh1: sdh1delta (deletion, cell growth assay) PMID:37787768
- SPOM_SPCC1672.11C: SPCC1672.11cdelta (deletion, cell growth assay) PMID:37787768
- rps801: rps801delta (deletion, cell growth assay) PMID:37787768
- cxr1 (splicing factor Cxr1): cxr1delta (deletion, cell growth assay) PMID:37787768
- fra1: fra1delta (deletion, cell growth assay) PMID:37787768
- SPOM_SPCC777.06C: SPCC777.06cdelta (deletion, cell growth assay) PMID:37787768
- mug33: mug33delta (deletion, cell growth assay) PMID:37787768
- hsp20: hsp20delta (deletion, cell growth assay) PMID:37787768
- rnf170: rnf170delta (deletion, cell growth assay) PMID:37787768
- SPOM_SPAC7D4.08: SPAC7D4.08delta (deletion, cell growth assay) PMID:37787768
- ade7 (phosphoribosylaminoimidazolesuccinocarboxamide synthase): ade7delta (deletion, cell growth assay) PMID:37787768
- SPOM_SPBC776.06C: SPBC776.06cdelta (deletion, cell growth assay) PMID:37787768
- hip3: hip3delta (deletion, cell growth assay) PMID:37787768
- ogm1: ogm1delta (deletion, cell growth assay) PMID:37787768
- mug115: mug115delta (deletion, cell growth assay) PMID:37787768
- arp6 (Swr1 actin-like protein Arp6): arp6delta (deletion, cell growth assay) PMID:37787768
- cox13: cox13delta (deletion, cell growth assay) PMID:37787768
- cbp8: cbp8delta (deletion, cell growth assay) PMID:37787768
- uge1: uge1delta (deletion, cell growth assay) PMID:37787768
- rec7 (meiotic recombination protein Rec7): rec7delta (deletion, cell growth assay) PMID:37787768
- nca2: nca2delta (deletion, cell growth assay) PMID:37787768
- air1: air1delta (deletion, cell growth assay) PMID:37787768
- ask1: ask1delta (deletion, cell growth assay) PMID:37787768
- ilv6: ilv6delta (deletion, cell growth assay) PMID:37787768
- ish1: ish1delta (deletion, cell growth assay) PMID:37787768
- vac14: vac14delta (deletion, cell growth assay) PMID:37787768
- tlc4: tlc4delta (deletion, cell growth assay) PMID:37787768
- rpl2702: rpl2702delta (deletion, cell growth assay) PMID:37787768
- sde2 (splicing regulator Sde2): sde2delta (deletion, cell growth assay) PMID:37787768
- pck2: pck2delta (deletion, cell growth assay) PMID:37787768
- oga1: oga1delta (deletion, cell growth assay) PMID:37787768
- SPOM_SPAC6C3.03C: SPAC6C3.03cdelta (deletion, cell growth assay) PMID:37787768
- spc19: spc19delta (deletion, cell growth assay) PMID:37787768
- SPOM_SPBC405.02C: SPBC405.02cdelta (deletion, cell growth assay) PMID:37787768
- sym1: sym1delta (deletion, cell growth assay) PMID:37787768
- elp3: elp3delta (deletion, cell growth assay) PMID:37787768
- pof2: pof2delta (deletion, cell growth assay) PMID:37787768
- sre1: sre1delta (deletion, cell growth assay) PMID:37787768
- gpd1: gpd1delta (deletion, cell growth assay) PMID:37787768
- oms1: oms1delta (deletion, cell growth assay) PMID:37787768
- rpl1502 (60S ribosomal protein eL15): rpl1502delta (deletion, cell growth assay) PMID:37787768
- wtf5: wtf5delta (deletion, cell growth assay) PMID:37787768
- SPOM_SPAPB24D3.08C: SPAPB24D3.08cdelta (deletion, cell growth assay) PMID:37787768
- pdc102: pdc102delta (deletion, cell growth assay) PMID:37787768
- plc1: plc1delta (deletion, cell growth assay) PMID:37787768
- mfc1: mfc1delta (deletion, cell growth assay) PMID:37787768
- rqh1: rqh1delta (deletion, cell growth assay) PMID:37787768
- mug106 (protein mug106): mug106delta (deletion, cell growth assay) PMID:37787768
- spt6: spt6delta (deletion, cell growth assay) PMID:37787768
- reb1: reb1delta (deletion, cell growth assay) PMID:37787768
- SPOM_SPAC227.17C: rea1delta (deletion, cell growth assay) PMID:37787768
- nth1: nth1delta (deletion, cell growth assay) PMID:37787768
- pvg1: pvg1delta (deletion, cell growth assay) PMID:37787768
- pzh1 (serine/threonine protein phosphatase Pzh1): pzh1delta (deletion, cell growth assay) PMID:37787768
- mid1: mid1delta (deletion, cell growth assay) PMID:37787768
- ipk1: ipk1delta (deletion, cell growth assay) PMID:37787768
- trm82: trm82delta (deletion, cell growth assay) PMID:37787768
- ltv1: ltv1delta (deletion, cell growth assay) PMID:37787768
- SPOM_SPCC330.19C: SPCC330.19cdelta (deletion, cell growth assay) PMID:37787768
